# Motor Cortex-cluster-RORB+ OTOGL+ Layer 3 Glutamatergic Neuron

Organism: Homo sapiens
Source: Enrichr library Azimuth 2023
Set type: marker genes of a cell type
Resource: https://azimuth.hubmapconsortium.org/

Genes (9):
- NCAM2 (neural cell adhesion molecule 2)
- OTOGL (otogelin like)
- DPP10 (dipeptidyl peptidase like 10)
- CPNE4 (copine 4)
- RORB (RAR related orphan receptor B)
- TSHZ2 (teashirt zinc finger homeobox 2)
- PYDC2-AS1 (PYDC2 antisense RNA 1)
- PLCH1 (phospholipase C eta 1)
- RMST (rhabdomyosarcoma 2 associated transcript)
